Organism: Homo sapiens
Source: Harmonizome dataset HPO Gene-Disease Associations
Set type: phenotype
Association: gene-phenotype associations by mapping disease genes to disease phenotypes
Measurement: association by data aggregation

Genes (48):
- CHRNG (cholinergic receptor nicotinic gamma subunit)
- TSC2 (TSC complex subunit 2)
- COL11A2 (collagen type XI alpha 2 chain)
- MDM2 (MDM2 proto-oncogene)
- PMS2 (PMS1 homolog 2, mismatch repair system component)
- ACP5 (acid phosphatase 5, tartrate resistant)
- APC (APC regulator of Wnt signaling pathway)
- ATP7A (ATPase copper transporting alpha)
- EXT1 (exostosin glycosyltransferase 1)
- EXT2 (exostosin glycosyltransferase 2)
- TCOF1 (treacle ribosome biogenesis factor 1)
- RPS19 (ribosomal protein S19)
- NR4A3 (nuclear receptor subfamily 4 group A member 3)
- PORCN (porcupine O-acyltransferase)
- MSH2 (mutS homolog 2)
- MSH6 (mutS homolog 6)
- TRPS1 (transcriptional repressor GATA binding 1)
- TP53 (tumor protein p53)
- RB1 (RB transcriptional corepressor 1)
- TFG (trafficking from ER to golgi regulator)
- MTAP (methylthioadenosine phosphorylase)
- WRN (WRN RecQ like helicase)
- SHOX (SHOX homeobox)
- AKT1 (AKT serine/threonine kinase 1)
- POLR1C (RNA polymerase I and III subunit C)
- PTH1R (parathyroid hormone 1 receptor)
- PTEN (phosphatase and tensin homolog)
- MLH1 (mutL homolog 1)
- RAD21 (RAD21 cohesin complex component)
- NOTCH3 (notch receptor 3)
- COL2A1 (collagen type II alpha 1 chain)
- PDGFRB (platelet derived growth factor receptor beta)
- TSC1 (TSC complex subunit 1)
- SH3BP2 (SH3 domain binding protein 2)
- ACAN (aggrecan)
- TAF15 (TATA-box binding protein associated factor 15)
- RECQL4 (RecQ like helicase 4)
- POLR1D (RNA polymerase I and III subunit D)
- B3GALT6 (beta-1,3-galactosyltransferase 6)
- IDH1 (isocitrate dehydrogenase (NADP(+)) 1)
- ALX4 (ALX homeobox 4)
- CHEK2 (checkpoint kinase 2)
- GNAS (GNAS complex locus)
- PHF21A (PHD finger protein 21A)
- LMX1B (LIM homeobox transcription factor 1 beta)
- IDH2 (isocitrate dehydrogenase (NADP(+)) 2)
- RMRP (RNA component of mitochondrial RNA processing endoribonuclease)
- PTPN11 (protein tyrosine phosphatase non-receptor type 11)

Gene list: neoplasm of the skeletal system
A tumor (abnormal growth of tissue) of the skeleton. (Human Phenotype Ontology, HP_0010622)
Link: http://compbio.charite.de/hpoweb/showterm?id=HP:0010622
